Gene set: GOBP_TOLERANCE_INDUCTION_DEPENDENT_UPON_IMMUNE_RESPONSE
Species: Homo sapiens
Database: MSigDB 2026.2.Hs, GO biological process
Description: tolerance induction dependent upon immune response
Exact source: GO:0002461

Members (10):
- AIRE (autoimmune regulator)
- BTLA (B and T lymphocyte associated)
- HAVCR2 (hepatitis A virus cellular receptor 2)
- HLA-G (major histocompatibility complex, class I, G)
- PRDM16 (PR/SET domain 16)
- PSG9 (pregnancy specific beta-1-glycoprotein 9)
- RORC (RAR related orphan receptor C)
- TNFRSF14 (TNF receptor superfamily member 14)
- ZBTB16 (zinc finger and BTB domain containing 16)
- ZBTB46 (zinc finger and BTB domain containing 46)
